Organism: Sus scrofa
Source: Gene Ontology annotations
Aspect: biological process
Further genes annotated only to more specific terms: 345
Evidence codes: IBA biological aspect of ancestor; IEA electronic annotation; IMP mutant phenotype; ISS sequence or structural similarity

Genes annotated directly (4):
- INS (insulin): involved in, IMP PMID:8069456
- OLAH (oleoyl-ACP hydrolase): involved in, IBA; IEA
- PRKAA1 (protein kinase AMP-activated catalytic subunit alpha 1): involved in, IEA; ISS
- SREBF1 (sterol regulatory element binding transcription factor 1): involved in, IEA; ISS

Genes annotated directly: involved in, IEA (26):
ACACA ACLY ACSL1 AGPS BCKDK CH25H CYP11B2 ELOVL1 ELOVL2 ELOVL3 ELOVL4 ELOVL6 ELOVL7 FAR1 FASN FAXDC2 FDFT1 GPAT4 HSD17B12 HSD17B3 LOC110261008 MLXIPL MSMO1 PRKAA2 SC5D
SELENOI

GO term: lipid biosynthetic process
The chemical reactions and pathways resulting in the formation of lipids, compounds soluble in an organic solvent but not, or sparingly, in an aqueous solvent.
Identifier: GO:0008610
Synonyms: lipid anabolism; lipid biosynthesis; lipid formation; lipid synthesis; lipogenesis
Parent terms: is a lipid metabolic process; is a biosynthetic process
Child terms with annotated genes: fatty acid biosynthetic process (76); steroid biosynthetic process (54); isoprenoid biosynthetic process (25); ether lipid biosynthetic process (8); phospholipid biosynthetic process (154); glycolipid biosynthetic process (59); sphingolipid biosynthetic process (66); glycerolipid biosynthetic process (139); neutral lipid biosynthetic process (21); fatty acid derivative biosynthetic process (19)
